# Waist-hip ratio

Organism: Homo sapiens
Source: Harmonizome dataset GWAS Catalog SNP-Phenotype Associations
Set type: phenotype
Association: gene-phenotype associations by manual GWAS curation
Measurement: genetic association by data aggregation from genome-wide association and other genetic association studies

The waist circumference measurement divided by the hip circumference measurement. For both men and women, a waist-to-hip ratio (WHR) of 1.0 or higher is considered at risk for undesirable health consequences, such as heart disease and ailments associated with OVERWEIGHT. A healthy WHR is 0.90 or less for men, and 0.80 or less for women. (National Center for Chronic Disease Prevention and Health Promotion, 2004) (Experimental Factor Ontology, EFO_0004343)

Genes (7):
LOC100506236, NISCH, RSPO3, CPEB4, RREB1, OPCML, MYH11

Link: https://www.ebi.ac.uk/gwas/search?query=Waist-hip ratio
